Axenfeld-Rieger syndrome type 3
Drosophila melanogaster, Alliance of Genome Resources disease annotations

An Axenfeld-Rieger characterized by an anteriorly displaced Schwalbe line, the presence of another ocular anomaly (hypoplasia of iris stroma, corectopia, or iridocorneal adhesions), and nonocular anomalies including maxillary hypoplasia, hypodontia, microdontia, protuberant periumbilical skin, sensorineural hearing loss, and congenital cardiac or renal anomalies syndrome that has material basis in heterozygous mutation in the FOXC1 gene on chromosome 6p25.

Identifier: DOID:0110122
Synonyms: anterior chamber cleavage syndrome; anterior segment mesenchymal dysgenesis; Axenfeld-Rieger anomaly with cardiac defects and/or sensorineural hearing loss; RIEG3; Rieger syndrome type 3
Parent terms: is a Axenfeld-Rieger syndrome
Evidence codes: IEA electronic annotation

Associated genes (2):
- croc (crocodile): implicated via orthology, IEA based on FOXC1 (Hsa)
- dpp (decapentaplegic): implicated via orthology, IEA based on Bmp4 (Mmu)
